# germ cell compartment anucleate WBPhenotype:0001971

Organism: Caenorhabditis elegans
Source: WormEnrichr library RNAi Phenotypes WormBase 2018
Set type: genes associated with a phenotype

Genes (123):
- ani-2 (Anillin-like protein 2)
- aos-1 (SUMO-activating enzyme subunit aos-1)
- apb-1 (AP complex subunit beta)
- arf-1 (ADP-ribosylation factor 1-like 2)
- asb-1 (ATP synthase F(0) complex subunit B1, mitochondrial)
- atad-3 (ATPase family AAA domain-containing protein 3)
- atln-1 (GB1/RHD3-type G domain-containing protein)
- atp-1 (ATP synthase subunit alpha, mitochondrial)
- atp-3 (Oligomycin sensitivity conferral protein)
- atp-4 (ATP synthase-coupling factor 6, mitochondrial)
- C37C3.2 (Eukaryotic translation initiation factor 5)
- C47G2.3 (Mitochondrial import inner membrane translocase subunit tim-22)
- cap-1 (F-actin-capping protein subunit alpha)
- ccf-1 (CCR4-NOT transcription complex subunit 7)
- ccm-3 (Programmed cell death protein 10 homolog)
- cct-2 (T-complex protein 1 subunit beta)
- cct-4 (T-complex protein 1 subunit delta)
- cct-7 (T-complex protein 1 subunit eta)
- cct-8 (CCT-theta;T-complex protein 1 subunit theta)
- chc-1 (putative clathrin heavy chain 1)
- copd-1 (putative coatomer subunit delta)
- dlc-1 (Dynein light chain 1, cytoplasmic)
- dyn-1 (Dynamin)
- E03H4.8 (COPA/B second beta-propeller domain-containing protein)
- efr-3 (Protein EFR3 homolog)
- egl-45 (Eukaryotic translation initiation factor 3 subunit A)
- erfa-3 (GTP-eEF1A C-terminal domain-containing protein;Tr-type G domain-containing protein)
- erm-1 (Moesin/ezrin/radixin homolog 1)
- F01G10.9 (aECM cysteine-cradle domain-containing protein)
- F21D5.7 (Signal recognition particle 54 kDa protein)
- F49C12.12 (DUF1648 domain-containing protein;Ribonuclease kappa)
- F59C6.12 (UPF0598 protein F59C6.12)
- fars-1 (phenylalanine--tRNA ligase)
- hmgr-1 (3-hydroxy-3-methylglutaryl coenzyme A reductase)
- hmgs-1 (Hydroxymethylglutaryl-CoA synthase)
- hrpr-1 (RRM domain-containing protein)
- hsp-4 (Endoplasmic reticulum chaperone BiP homolog;Heat shock 70 kDa protein D)
- imb-3 (Importin N-terminal domain-containing protein)
- kars-1 (Lysine--tRNA ligase)
- kdp-1 (KASH (Klarsicht/ANC-1/Syne Homology) Domain Protein)
- kin-18 (Serine/threonine-protein kinase SULU)
- kin-19 (Casein kinase I isoform alpha)
- let-607 (CREB-H transcription factor homolog let-607)
- let-754 (Adenylate kinase)
- lin-3 (EGF-like domain-containing protein;Protein lin-3)
- lin-41 (Protein lin-41)
- lin-45 (Raf homolog serine/threonine-protein kinase)
- mdt-15 (Mediator of RNA polymerase II transcription subunit 15)
- mek-2 (Dual specificity mitogen-activated protein kinase kinase mek-2)
- mpk-1 (Mitogen-activated protein kinase mpk-1)
- mrps-10 (Small ribosomal subunit protein uS10m)
- mup-2 (Troponin T)
- ndub-10 (NADH dehydrogenase)
- noca-1 (Non-centrosomal microtubule array protein 1)
- nud-1 (Nuclear migration protein nudC)
- orai-1 (Protein orai)
- ostd-1 (Dolichyl-diphosphooligosaccharide--protein glycosyltransferase subunit 2)
- paa-1 (putative serine/threonine-protein phosphatase PP2A regulatory subunit)
- pars-1 (proline--tRNA ligase)
- pas-3 (Proteasome subunit alpha type-4)
- pas-5 (Proteasome subunit alpha type-5)
- pas-6 (Proteasome subunit alpha type-1)
- pat-10 (EF-hand domain-containing protein)
- pat-3 (Integrin beta pat-3)
- pat-4 (Integrin-linked protein kinase homolog pat-4)
- pbs-1 (Proteasome subunit beta)
- pbs-2 (Proteasome subunit beta)
- pbs-5 (Proteasome subunit pbs-5)
- pcf-11 (CID domain-containing protein;Polyadenylation and cleavage factor homolog 11)
- perm-5 (PERMeable eggshell)
- pes-8 (Patterned Expression Site)
- plc-1 (1-phosphatidylinositol 4,5-bisphosphate phosphodiesterase epsilon-1;Phosphoinositide phospholipase C)
- ppk-1 (PIPK domain-containing protein)
- prp-19 (Pre-mRNA-processing factor 19)
- ran-1 (GTP-binding nuclear protein ran-1)
- ran-2 (Ran GTPase-activating protein 2)
- rga-3 (Rho-GAP domain-containing protein)
- rpl-11.1 (Large ribosomal subunit protein uL5A)
- rpl-11.2 (Large ribosomal subunit protein uL5B)
- rpl-21 (Large ribosomal subunit protein eL21)
- rpl-24 (Large ribosomal subunit protein eL24)
- rpl-4 (Large ribosomal subunit protein uL4)
- rpn-1 (26S proteasome non-ATPase regulatory subunit 2)
- rpn-2 (26S proteasome non-ATPase regulatory subunit 1)
- rpn-3 (26S proteasome non-ATPase regulatory subunit 3)
- rpn-6.1 (putative 26S proteasome regulatory subunit rpn-6.1)
- rpn-7 (26S proteasome non-ATPase regulatory subunit 6)
- rps-2 (Small ribosomal subunit protein uS5)
- rps-24 (Small ribosomal subunit protein eS24)
- rpt-1 (26S proteasome regulatory subunit 7)
- rpt-3 (putative 26S proteasome regulatory subunit 6B)
- rpt-4 (putative 26S proteasome regulatory subunit 10B)
- rpt-5 (26S protease regulatory subunit 6A)
- sar-1 (Small COPII coat GTPase SAR1)
- sec-12 (WD_REPEATS_REGION domain-containing protein)
- sec-24.1 (Protein transport protein Sec24C)
- sec-61.A (Translocon Sec61/SecY plug domain-containing protein)
- spcs-2 (Signal peptidase complex subunit 2)
- spcs-3 (Signal peptidase complex subunit 3)
- T07A9.14 (Small ribosomal subunit protein eS24)
- tads-1 (Replication termination factor 2)
- tba-1 (Tubulin alpha chain)
- tba-2 (Tubulin alpha-2 chain)
- tba-4 (Tubulin alpha chain)
- tbg-1 (Tubulin gamma chain)
- timm-23 (Mitochondrial import inner membrane translocase subunit TIM23)
- tomm-40 (Mitochondrial import receptor subunit TOM40 homolog)
- ttr-14 (Transthyretin-like family protein)
- uba-1 (E1 ubiquitin-activating enzyme)
- ubq-1 (Ubiquitin-related)
- vha-1 (V-type proton ATPase 16 kDa proteolipid subunit c 1)
- vha-10 (putative V-type proton ATPase subunit G)
- vha-12 (V-type proton ATPase subunit B 1)
- vha-13 (V-type proton ATPase catalytic subunit A)
- vha-14 (V-type proton ATPase subunit D)
- vha-16 (V-type proton ATPase subunit)
- vha-19 (V-type proton ATPase subunit S1)
- vha-2 (V-type proton ATPase 16 kDa proteolipid subunit c 3)
- vha-4 (V-type proton ATPase 21 kDa proteolipid subunit c'')
- vha-8 (V-type proton ATPase subunit E)
- wee-1.3 (Membrane-associated tyrosine- and threonine-specific cdc2-inhibitory kinase wee-1.3)
- Y57E12AL.6 (uncharacterized protein)
- ykt-6 (synaptobrevin family protein)
